# arteriosclerosis

Organism: Homo sapiens
Source: Harmonizome dataset DISEASES Experimental Gene-Disease Association Evidence Scores
Set type: disease
Association: gene-disease associations by integrating evidence from experimental studies
Measurement: genetic association by data aggregation from genome-wide association and other genetic association studies

An artery disease that is characterized by a thickening and hardening of arterial walls in the arteries. (Human Disease Ontology, DOID_2349)

Genes (60):
FGG, FGA, SELP, APOC1, ABO, FGB, KCNV2, PLRG1, MTHFR, MMP3, PLA2G7, ICAM1, ZFPM2, PHACTR1, PDGFD, CELSR2, PLG, LPA, PSRC1, CARINH, DCHS2, MS4A4E, IL6R, LDLR, SYK,
RAB37, CD300LF, CBS, PCCB, VMP1, SLC22A3, CPS1, NLRP3, SCARB1, CETP, ZPR1, COL4A1, LPAL2, APOB, SLC24A3, RAPH1, ABI2, COL4A2, AP3B2, BARHL2, SLC22A4, WDFY4, NOX5, RNF213, PCSK2,
CDK14, LPAR3, SHLD1, DNAH5, RNF157, GCKR, NUMB, ADAMTS7, UTP20, PPARGC1A
